# Colon_VanErk04_34genes

Organism: Homo sapiens
Source: GeneSigDB
Tissue: Colon
Study organism: Human
Platform: Custom cDNA Array
Source paper: PMID 15140256, Table21

Table 2. Early response genes in HT29 cells after exposure to high concentration of curcumin (100 ?mol/L).

Genes (28):
AREG, ATF4, CA2, CDKN2A, CYP1B1, DDX1, DUSP2, EGR1, FDX1, FGFR1, GCLC, GSTM4, GSTT2, HLA-DMB, IGFBP7, ITGAL, ITGB4, ITGB8, JCHAIN, MAP3K10, MAP4K2, MSH3, MTHFD2, MUC5B, PCNA,
POLR1C, PTPRG, STAT4
